GO term: phenylalanyl-tRNA aminoacylation
Species: Schizosaccharomyces pombe
Database: Gene Ontology annotations
Description: The process of coupling phenylalanine to phenylalanyl-tRNA, catalyzed by phenylalanyl-tRNA synthetase. The phenylalanyl-tRNA synthetase is a class-II synthetase. However, unlike other class II enzymes, The activated amino acid is transferred to the 2'-OH group of a phenylalanine-accepting tRNA. The 2'-O-aminoacyl-tRNA will ultimately migrate to the 3' position via transesterification.
Identifier: GO:0006432
Parent terms: is a tRNA aminoacylation for protein translation
Aspect: biological process
Evidence codes: IBA biological aspect of ancestor; IEA electronic annotation

Genes annotated directly (3):
- frs1 (phenylalanine--tRNA (Phe) ligase beta subunit Frs1): involved in, IEA; IBA
- frs2 (phenylalanine--tRNA (Phe) ligase alpha subunit Frs2): involved in, IEA; IBA
- msf1 (phenylalanyl-tRNA synthetase): involved in, IEA; IBA
